Set: Increased Mesangial Cell Number MP:0011427
Species: Mus musculus
Database: Enrichr library MGI Mammalian Phenotype Level 4 2024
Set type: genes associated with a phenotype
Resource: http://www.informatics.jax.org/

Genes (26):
Pkhd1, Nfe2l2, Gadd45a, Syk, Was, Cd2ap, Bsg, Fas, Cfi, Cebpb, Pja2, Clu, Nos3, Col4a5, Hprt1, Nphs1, Gdnf, Cfh, Mta2, Lcat, Tnfrsf13b, Mark2, Col4a3, Kirrel1, Wt1,
Pkn1
